Organism: Homo sapiens
Source: GenCC gene-disease validity submissions

Genes (1):
- CTNS (cystinosin, lysosomal cystine transporter): definitive (autosomal recessive, ClinGen) PMID:9537412 PMID:10482956; definitive (autosomal recessive, Myriad Women's Health); definitive (autosomal recessive, Natera)

Disease: cystinosis
Identifier: MONDO:0016239
